adenine transmembrane transporter activity
Bos taurus, Gene Ontology annotations

Enables the transfer of adenine, 6-aminopurine, from one side of a membrane to the other.

Identifier: GO:0015207
Parent terms: is a purine nucleobase transmembrane transporter activity
Aspect: molecular function
Evidence codes: IEA electronic annotation; ISS sequence or structural similarity

Genes annotated directly (3):
- SLC29A1 (solute carrier family 29 member 1): enables, IEA
- SLC29A2 (solute carrier family 29 member 2): enables, IEA
- SLC43A3 (solute carrier family 43 member 3): enables, IEA; ISS
